Amycolatopsis sp. ATCC 39116: curated Gene Ontology annotations
Source: UniProt-GOA
Evidence codes: EXP inferred from experiment; IDA direct assay; ISS sequence or structural similarity

NAD+ binding (molecular function, GO:0070403)
- vdh (Vanillin dehydrogenase): enables, ISS

heme binding (molecular function, GO:0020037)
- dyp2 (Multifunctional dye peroxidase DyP2): enables, IDA PMID:23054399

lactoperoxidase activity (molecular function, GO:0140825)
- dyp2: enables, EXP PMID:23054399

manganese ion binding (molecular function, GO:0030145)
- dyp2: enables, IDA PMID:23054399

manganese peroxidase activity (molecular function, GO:0016689)
- dyp2: enables, EXP PMID:23054399

peroxidase activity (molecular function, GO:0004601)
- dyp2: enables, IDA PMID:23054399

vanillin dehydrogenase (NAD+) activity (molecular function, GO:0050608)
- vdh: enables, IDA PMID:23064333

versatile peroxidase activity (molecular function, GO:0052750)
- dyp2: enables, EXP PMID:23054399
